Gene set: Severe visual impairment
Species: Homo sapiens
Database: Enrichr library DisGeNET
Set type: genes associated with a disease
Resource: https://www.disgenet.org

Genes (32):
AIPL1, ALG3, CACNA1F, CEP290, CLDN19, CLN3, CNGB3, CRB1, CRX, GDF6, GUCY2D, HPS1, IFT140, IMPDH1, IMPG2, IQCB1, KCNJ13, LCA5, LRAT, NHS, NMNAT1, NPHP4, PCYT1A, RD3, RDH12,
RDH5, RPE65, RPGRIP1, SPATA7, TGFBI, TULP1, ZNF513
